positive regulation of osteoblast differentiation
Homo sapiens, Harmonizome dataset GO Biological Process Annotations 2015

Any process that activates or increases the frequency, rate or extent of osteoblast differentiation. (Gene Ontology, GO_0045669)

Link: http://amigo.geneontology.org/amigo/term/GO:0045669
Set type: biological process

Genes (59):
ACVR1 ACVR2A ACVR2B ATP6AP1 ATRAID BMP2 BMP4 BMP6 BMP7 BMPR1A BMPR1B BMPR2 CCN1 CD276 CEBPA CEBPB CLIC1 CTHRC1 CTNNB1 CTNNBIP1 DDR2 DLX5 FAM20C FBN2 GDF2
GJA1 GLI3 GNAS HEY1 HGF ID4 IFITM1 IGF1 IL6 IL6R IL6ST ILK JAG1 JUND LTF MEF2C MEN1 MSX2 NELL1 NPNT NPPC PDLIM7 PRKD1 RUNX2 SFRP2
SMAD1 SMAD5 SOX11 SUCO TP63 WNT10B WNT4 WNT7B ZHX3
